Organism: Candida parapsilosis CDC317
Source: Gene Ontology annotations
Aspect: biological process
Evidence codes: IEA electronic annotation

Genes annotated directly: acts upstream of or within, IEA (9):
CDC46, CDC47, CDC54, HYS2, MCM2, MCM3, MCM6, POL2, RFA1

GO term: premeiotic DNA replication
The replication of DNA that precedes meiotic cell division.
Identifier: GO:0006279
Synonyms: DNA replication involved in S phase involved in meiotic cell cycle; DNA replication involved in S-phase involved in meiotic cell cycle; meiotic cell cycle DNA replication; meiotic nuclear cell cycle DNA replication; nuclear cell cycle DNA replication involved in meiotic cell cycle
Parent terms: is a nuclear DNA replication; is a meiotic cell cycle process
